# positive regulation of DNA replication

Organism: Bos taurus
Source: Gene Ontology annotations
Aspect: biological process
Evidence codes: IBA biological aspect of ancestor; IEA electronic annotation; ISS sequence or structural similarity

Any process that activates or increases the frequency, rate or extent of DNA replication.

Genes annotated directly (2):
- CTC1 (CST telomere replication complex component 1): involved in, IBA; IEA
- DHX9 (DExH-box helicase 9): involved in, IEA; ISS

Genes annotated directly: involved in, IEA (10):
- BRPF3 (bromodomain and PHD finger containing 3)
- BAZ1A (bromodomain adjacent to zinc finger domain 1A)
- EREG (epiregulin)
- FAF1 (Fas associated factor 1)
- SMARCA5 (SWI/SNF related, matrix associated, actin dependent regulator of chromatin, subfamily a, member 5)
- ATAD5 (ATPase family AAA domain containing 5)
- PCNA (proliferating cell nuclear antigen)
- CDT1 (chromatin licensing and DNA replication factor 1)
- DNA2 (DNA replication helicase/nuclease 2)
- EGFR (epidermal growth factor receptor)

Further genes annotated to more specific terms (8):
- E2F7 (E2F transcription factor 7)
- AGER (advanced glycosylation end-product specific receptor)
- E2F8 (E2F transcription factor 8)
- DBF4B (DBF4 zinc finger B)
- ENDOG (endonuclease G)
- DBF4 (DBF4 zinc finger)
- ATRX (ATRX chromatin remodeler)
- SSBP1 (single stranded DNA binding protein 1)

Identifier: GO:0045740
Synonyms: up regulation of DNA replication; up-regulation of DNA replication; upregulation of DNA replication
Parent terms: is a regulation of DNA replication; is a positive regulation of DNA metabolic process
Regulates: positively regulates DNA replication
Child terms with annotated genes: positive regulation of DNA-templated DNA replication (8)
